Organism: Rattus norvegicus
Source: miEAA, GO Annotations indirect mature

microRNAs (6):
- rno-let-7a-5p
- rno-let-7d-5p
- rno-let-7e-5p
- rno-miR-127-3p
- rno-miR-29b-1-5p
- rno-miR-494-3p

microRNA set: negative regulation of mast cell cytokine production (GO:0032764)
